# delta(3)-delta(2)-enoyl-CoA isomerase activity

Organism: Saccharomyces cerevisiae S288C
Source: Gene Ontology annotations
Aspect: molecular function
Evidence codes: IBA biological aspect of ancestor; IDA direct assay; IEA electronic annotation; IMP mutant phenotype; RCA reviewed computational analysis

Catalysis of the reactions: a (3Z)-enoyl-CoA = a 4-saturated (2E)-enoyl-CoA or a (3E)-enoyl-CoA = a 4-saturated (2E)-enoyl-CoA.

Genes annotated directly (2):
- DCI1 (putative dodecenoyl-CoA isomerase DCI1): enables, IDA PMID:10455114; IBA; RCA
- ECI1 (dodecenoyl-CoA isomerase): enables, IDA PMID:9813046; IMP PMID:9813046; IDA PMID:9837886; IMP PMID:9837886; 3 more

Identifier: GO:0004165
Synonyms: delta3-cis-delta2-trans-enoyl-CoA isomerase; delta3-delta2 enoyl-CoA isomerase activity
Parent terms: is a intramolecular oxidoreductase activity, transposing C=C bonds
